# cilium organization

Organism: Danio rerio
Source: Gene Ontology annotations
Aspect: biological process
Evidence codes: IBA biological aspect of ancestor; IEA electronic annotation; IMP mutant phenotype; ISS sequence or structural similarity

A process that is carried out at the cellular level which results in the assembly, arrangement of constituent parts, or disassembly of a cilium, a specialized eukaryotic organelle that consists of a filiform extrusion of the cell surface. Each cilium is bounded by an extrusion of the cytoplasmic membrane, and contains a regular longitudinal array of microtubules, anchored basally in a centriole.

Genes annotated directly (26):
- catip (ciliogenesis associated TTC17 interacting protein): involved in, IMP PMID:24475127; IBA
- ccdc32 (coiled-coil domain containing 32): acts upstream of or within, IMP PMID:32307552 | involved in, IMP PMID:32307552; IBA
- cfap126 (cilia and flagella associated protein 126): involved in, ISS; IBA
- epcam (epithelial cell adhesion molecule): acts upstream of or within, IMP PMID:33693707
- grk4 (G protein-coupled receptor kinase 4): acts upstream of or within, IMP PMID:36810260
- ift140 (intraflagellar transport 140 homolog (Chlamydomonas)): involved in, IEA
- ift74 (intraflagellar transport 74): acts upstream of or within, IMP PMID:34502236
- ift88 (intraflagellar transport 88 homolog): acts upstream of or within, IMP PMID:34502236
- kics2 (KICSTOR subunit 2): acts upstream of or within, IMP PMID:39824192
- kif3a (kinesin family member 3A): acts upstream of or within, IMP PMID:34502236
- lect2.1 (leukocyte cell derived chemotaxin 2, tandem duplicate 1): acts upstream of or within, IMP PMID:25139857
- magi3b (membrane associated guanylate kinase, WW and PDZ domain containing 3b): acts upstream of or within, IMP PMID:25139857
- mustn1a (musculoskeletal, embryonic nuclear protein 1a): acts upstream of or within, IMP PMID:25139857
- ocrl (OCRL inositol polyphosphate-5-phosphatase): acts upstream of or within, IMP PMID:22680056
- pi4kb (phosphatidylinositol 4-kinase, catalytic, beta): acts upstream of or within, IMP PMID:34469896
- plk4 (polo-like kinase 4 (Drosophila)): acts upstream of or within, IMP PMID:39304174
- rttn (rotatin): involved in, IEA
- si:ch211-71m22.1 (si:ch211-71m22.1): acts upstream of or within, IMP PMID:25139857
- si:dkey-165a24.9 (si:dkey-165a24.9): acts upstream of or within, IMP PMID:25139857
- si:dkey-224e22.2 (si:dkey-224e22.2): acts upstream of or within, IMP PMID:25139857
- si:dkey-26i13.8 (si:dkey-26i13.8): acts upstream of or within, IMP PMID:25139857
- tedc1 (tubulin epsilon and delta complex 1): acts upstream of or within, IMP PMID:39979680
- ttc17 (tetratricopeptide repeat domain 17): involved in, IMP PMID:24475127; IBA
- vangl2 (VANGL planar cell polarity protein 2): acts upstream of or within, IMP PMID:20305649
- wdr19 (WD repeat domain 19): involved in, IEA
- wdr31 (WD repeat domain 31): acts upstream of or within, IMP PMID:37208194

Genes annotated directly: involved in, IBA (5):
- armc2 (armadillo repeat containing 2)
- cep78 (centrosomal protein 78)
- drc9 (dynein regulatory complex subunit 9)
- fam161b (FAM161 centrosomal protein B)
- kifap3b (kinesin-associated protein 3b)

Further genes annotated to more specific terms (229):
tbc1d32 bbs2 ift54 sirt2 kif3cb gorab kif2c tmem17 tekt1 myb ehd3 mkks bbs4 ttc21a drc1 ttll3 dynlt2b orc1 ift172 tulp3 dync2i1 tmem237a ptpdc1b cfap53 rsph9
ahi1 cep131 wdr44 cfap263 foxk2b ccdc40 cplane2 cfap298 cep41 chmp4bb csnk1db septin15 cenpf rpgrb foxj1a hoatz kif2a b9d2 ier2a pam elmod3 arl3b dnal1 rsph4a elmo1
b9d1 ttc12 cep104 bbof1a poc1b si:ch211-140l13.3 fgf8a cfap157 tsc1a jhy atr cfap20 ehd2a cep120 mbd3b rp1l1a rilpl2 cep19 wdr35 slc12a8 fam149b1 rp1l1b fto dld dnah7
ptpdc1a dnmbp spag16 agbl5 csnk1da cc2d1a pkd2 foxj1b arl13a fsd1 tmem216 cplane1 cep70 tmem237b cep162 dnaaf10 unc119b rnf31 dynlt5 bbs5 dnaaf1 dnai2b inpp5e tead3a rfx2
arl3a drc2 cntrob mcamb llgl2 septin2 stk36 prickle2b tekt3 alkbh3 wdr11 fibpb cep126 ttc8 poc1a znf703 dzip1 ttbk2a iqub daw1 itga8 rabep1 ift56 ruvbl1 cdc14ab
ubxn10 tmem231 garre1 pacsin1b cldn7b dnai4 yif1b kif3b ift57 odad3 ccdc39 ttll1 hyls1 septin6 tpgs1 zgc:77752 ttc39c tmem67 atp6v0d1 kif3ca nphp3 cfap206 snx10b cdh2 cep89
spag1a cfap221 pih1d2 dzip1l dnah12 pierce1 adsl foxk2a trappc14 zgc:112294 ift46 cdc14b tmem138 snx10a cetn4 inpp5b ttc4 vgll4b cfap46 tekt4 pcm1 ttc36 yap1 cep83 dnaaf11
bicd2b mks1 meig1 wtip ift20 fgfr2 pih1d1 arl6 drc4 ak5 bbs9 clxn ruvbl2 cfap65 ccdc28b odad4 cp110 bbip1 ift70 tead1a chmp4ba dnaaf3l si:ch211-185a18.2 ccdc13 ift122
tmem107 asap1a tbc1d31 lrrc23 cfap43 pacsin2 notch1a gsna pcdh15a arl13b cibar1 dync2li1 cfap161 ift38 ttll6 cfap61 cdk20 dnah3 cdc14aa rilpl1 dnaaf2 ezrb zmynd10 intu ttc21b
dync2h1 ttbk2b cep20 rilp

Identifier: GO:0044782
Synonyms: microtubule-based flagellum organization
Parent terms: is a organelle organization; is a plasma membrane bounded cell projection organization
Child terms with annotated genes: ciliary basal body organization (2); intraciliary transport (22); cilium assembly (242)
